# PI(20:4(5Z,8Z,11Z,14Z)/18:1(11Z))

Organism: Homo sapiens
Source: Harmonizome dataset HMDB Metabolites of Enzymes
Set type: metabolite
Association: protein-metabolite associations by manual literature curation
Measurement: association by literature curation

Genes (80):
- PIGM (phosphatidylinositol glycan anchor biosynthesis class M)
- ATP8B2 (ATPase phospholipid transporting 8B2)
- PITPNM2 (phosphatidylinositol transfer protein membrane associated 2)
- PIK3CA (phosphatidylinositol-4,5-bisphosphate 3-kinase catalytic subunit alpha)
- PITPNM1 (phosphatidylinositol transfer protein membrane associated 1)
- PIGV (phosphatidylinositol glycan anchor biosynthesis class V)
- PIGF (phosphatidylinositol glycan anchor biosynthesis class F)
- ATP8A2 (ATPase phospholipid transporting 8A2)
- PLCXD2 (phosphatidylinositol specific phospholipase C X domain containing 2)
- PLCB1 (phospholipase C beta 1)
- ATP11B (ATPase phospholipid transporting 11B (putative))
- ATP8B3 (ATPase phospholipid transporting 8B3)
- PLCXD1 (phosphatidylinositol specific phospholipase C X domain containing 1)
- ATP10B (ATPase phospholipid transporting 10B (putative))
- ATP8B1 (ATPase phospholipid transporting 8B1)
- ACAP1 (ArfGAP with coiled-coil, ankyrin repeat and PH domains 1)
- PLCH1 (phospholipase C eta 1)
- PLCD1 (phospholipase C delta 1)
- PTDSS2 (phosphatidylserine synthase 2)
- INPPL1 (inositol polyphosphate phosphatase like 1)
- PLSCR4 (phospholipid scramblase 4)
- PLCG1 (phospholipase C gamma 1)
- TPTE2 (transmembrane phosphoinositide 3-phosphatase and tensin homolog 2)
- PTDSS1 (phosphatidylserine synthase 1)
- INPP5D (inositol polyphosphate-5-phosphatase D)
- PIK3CD (phosphatidylinositol-4,5-bisphosphate 3-kinase catalytic subunit delta)
- PLEKHA8 (pleckstrin homology domain containing A8)
- PIGS (phosphatidylinositol glycan anchor biosynthesis class S)
- PIGY (phosphatidylinositol glycan anchor biosynthesis class Y)
- PITPNB (phosphatidylinositol transfer protein beta)
- PLCB4 (phospholipase C beta 4)
- PLCXD3 (phosphatidylinositol specific phospholipase C X domain containing 3)
- ATP11C (ATPase phospholipid transporting 11C (ATP11C blood group))
- PLSCR1 (phospholipid scramblase 1)
- PLTP (phospholipid transfer protein)
- ATP8B4 (ATPase phospholipid transporting 8B4 (putative))
- PITPNC1 (phosphatidylinositol transfer protein cytoplasmic 1)
- PIGT (phosphatidylinositol glycan anchor biosynthesis class T)
- PIGC (phosphatidylinositol glycan anchor biosynthesis class C)
- PIGW (phosphatidylinositol glycan anchor biosynthesis class W)
- PIGA (phosphatidylinositol glycan anchor biosynthesis class A)
- ASAP1 (ArfGAP with SH3 domain, ankyrin repeat and PH domain 1)
- PIGN (phosphatidylinositol glycan anchor biosynthesis class N)
- PIGL (phosphatidylinositol glycan anchor biosynthesis class L)
- PLSCR2 (phospholipid scramblase 2)
- ATP10D (ATPase phospholipid transporting 10D (putative))
- PTEN (phosphatase and tensin homolog)
- PLCZ1 (phospholipase C zeta 1)
- PIGG (phosphatidylinositol glycan anchor biosynthesis class G (EMM blood group))
- PIK3CG (phosphatidylinositol-4,5-bisphosphate 3-kinase catalytic subunit gamma)
- PIP4P1 (phosphatidylinositol-4,5-bisphosphate 4-phosphatase 1)
- PIGB (phosphatidylinositol glycan anchor biosynthesis class B)
- PIK3C3 (phosphatidylinositol 3-kinase catalytic subunit type 3)
- PLCE1 (phospholipase C epsilon 1)
- PIK3CB (phosphatidylinositol-4,5-bisphosphate 3-kinase catalytic subunit beta)
- PIGH (phosphatidylinositol glycan anchor biosynthesis class H)
- CAVIN2 (caveolae associated protein 2)
- PITPNA (phosphatidylinositol transfer protein alpha)
- PREX1 (phosphatidylinositol-3,4,5-trisphosphate dependent Rac exchange factor 1)
- PIGX (phosphatidylinositol glycan anchor biosynthesis class X)
- PITPNM3 (PITPNM family member 3)
- ATP8A1 (ATPase phospholipid transporting 8A1)
- PLCB3 (phospholipase C beta 3)
- PLCD4 (phospholipase C delta 4)
- ATP11A (ATPase phospholipid transporting 11A)
- PIGQ (phosphatidylinositol glycan anchor biosynthesis class Q)
- ATP10A (ATPase phospholipid transporting 10A (putative))
- PLA1A (phospholipase A1 member A)
- PLSCR3 (phospholipid scramblase 3)
- PLCD3 (phospholipase C delta 3)
- ATP9A (ATPase phospholipid transporting 9A)
- PLCG2 (phospholipase C gamma 2)
- PISD (phosphatidylserine decarboxylase)
- PIGO (phosphatidylinositol glycan anchor biosynthesis class O)
- PLCB2 (phospholipase C beta 2)
- PIP4P2 (phosphatidylinositol-4,5-bisphosphate 4-phosphatase 2)
- PLSCR5 (phospholipid scramblase family member 5)
- PIGU (phosphatidylinositol glycan anchor biosynthesis class U)
- PLCH2 (phospholipase C eta 2)
- PIGZ (phosphatidylinositol glycan anchor biosynthesis class Z (Gwada blood group))

Link: http://www.hmdb.ca/metabolites/HMDB09895
